Compound: CYCLIC ADENOSINE MONOPHOSPHATE
Species: Homo sapiens
Database: Probes & Drugs

Targets (17):
- CNGA2 (cyclic nucleotide gated channel subunit alpha 2): agonist; biochemical pActivity 4.28
- RAPGEF3 (Rap guanine nucleotide exchange factor 3): biochemical pActivity 5.35
- LMNA (lamin A/C): biochemical pActivity 8.3
- BLM (BLM RecQ like helicase): biochemical pActivity 8.46
- PRKACA (protein kinase cAMP-activated catalytic subunit alpha): activator
- GMNN (geminin DNA replication inhibitor): biochemical pActivity 4.65
- PRKAR2A (protein kinase cAMP-dependent type II regulatory subunit alpha): activator
- PRKAR1B (protein kinase cAMP-dependent type I regulatory subunit beta): activator
- HCN2 (hyperpolarization activated cyclic nucleotide gated potassium and sodium channel 2): agonist; biochemical pActivity 6.3
- NPSR1 (neuropeptide S receptor 1): biochemical pActivity 5.8
- PRKAR1A (protein kinase cAMP-dependent type I regulatory subunit alpha): activator
- PRKACG (protein kinase cAMP-activated catalytic subunit gamma): activator
- PRKAR2B (protein kinase cAMP-dependent type II regulatory subunit beta): activator
- CNGA3 (cyclic nucleotide gated channel subunit alpha 3): agonist
- RAPGEF4 (Rap guanine nucleotide exchange factor 4): biochemical pActivity 4.4
- HCN1 (hyperpolarization activated cyclic nucleotide gated potassium channel 1): agonist; biochemical pActivity 7.2
- PRKACB (protein kinase cAMP-activated catalytic subunit beta): activator
